# Leukoencephalopathy cerebral calcifications and cysts

Organism: Homo sapiens
Source: Enrichr library Rare Diseases GeneRIF ARCHS4 Predictions
Set type: genes associated with a disease
Resource: https://www.ncbi.nlm.nih.gov/gene/about-generif

Genes (200):
AACS, ABC7-42418200C9.1, AC004386.4, AC008686.1, AC025335.1, AC067940.1, ACTRT3, ACVR2B, ADCY9, ADRB1, AL135787.1, ALG14, APPL2, ARGFX, ARGFXP1, ATP5MC3, BLCAP, BLTP3A, BPNT1, BRAT1, BROX, BTN3A2, C12orf57, C19orf48P, CCAR1,
CCNL1, CD6, CDC5L, CDKL1, CHST5, COA5, COG8, CPEB1, CRELD2, CSKMT, CSMD3, CTC1, DACT3, DAW1, DBP, DCUN1D3, DDB1, DDX39B, DGCR8, DNAJB5P1, DPP9, DUS2, EEF1A1P6, EIF4A1, EIF4A2,
EMX1, EMX2, EXD3, FCGR2A, FKBP9P1, FKRP, FSD2, GBP1P1, GCM1, GGA1, GNL3, GNPTAB, GOLGA2P2Y, GPR35, GPR85, GPSM1, GTF2IRD2, H2AC11, H2AC12, H2AC17, H2AC19, H2AC4, H2AC8, H2BC11, H2BC15,
H2BC3, H2BC7, H3C1, H3C12, H3C3, H3C6, H4C1, H4C15, H4C16, H4C2, H4C5, HELZ, HES7, HINT3, HSBP1, ITGA6, ITGB1BP2, KCNJ2, KCNJ3, KCNMB4, KIAA0408, KLF15, KLF17P1, KLLN, LAMTOR5,
LRRC37A, LRRC37A5P, LRRC66, MAGED4, MAP2K6, MAPK9, MARVELD2, MAVS, MED19, MICA, MORC2, MRPS26, MTHFD2P1, MTRNR2L3, MYO10, NBR2, NDUFB5, NDUFS7, NOP56, NOP58, NOX1, NSMCE3, PAICSP4, PAQR5, PCDHGA1,
PDGFA, PGBD4, PLAG1, PLCD4, PLEKHA3, PLEKHJ1, POLR3A, PPP1R26P4, PRAC2, PTCH2, PWWP2A, RAB12, RABGGTB, RAD9A, RANBP1, RBFOX2, RBM14-RBM4, RBMX, RNF150, RP11-12A20.4, RP11-140L24.4, RP11-154D6.2, RP11-182J1.14, RP11-228M15.1, RP11-350G24.2,
RP11-354K4.1, RP11-38O23.4, RP11-701H24.9, RPL23A, RPL7L1, RPS2P45, RPS3AP46, RPSAP48, RTL1, S1PR3, SAMD13, SCAND3, SCUBE1, SENP2, SETP5, SFI1, SHF, SIAE, SLC25A48, SLC38A6, SLC4A8, SNHG32, SNRPGP14, SOX21, SPPL2B,
SULT1A1, TAF1D, TMEM107, TMEM252, TNFSF13B, TTI2, U91328.2, UBAP2, UBE2MP1, UBTFL9, USF1, VDAC1P8, WBP1, WDR31, WDR72, WDR74, ZEB1, ZNF354B, ZNF414, ZNF578, ZNF623, ZNF638, ZNF66, ZNF688, ZNF75A
